Organism: Homo sapiens
Source: Human Reference Atlas ASCT+B tables
Organ: skin
References: PMID:2414369; DOI: 10.1111/exd.12773; https://doi.org/10.1111/1523-1747.ep12277180; PMID:9274623; https://doi.org/10.1046/j.1365-2133.1997.17651853.x

Protein markers (7):
- actin alpha 2, smooth muscle
- calponin 1
- GATA3 (GATA binding protein 3)
- keratin 19
- keratin 26
- PIP (prolactin induced protein)
- S100 calcium binding protein A2

Cell type: myoepithelial cell, skin
Located in: Eccrine (sweat) glands; Apocrine glands; dermal papilla
